Relations of Homo sapiens ZNF629 in curated interaction databases, through Pathway Commons

ZNF629 interacts with ABT1 (BioGRID) [PMID 33961781]; ADARB1 (BioGRID) [PMID 33961781]; ANOS1 (BioGRID) [PMID 33961781]; APOBEC3C (BioGRID) [PMID 33961781]; ARHGAP24 (BioGRID) [PMID 36168627]; BRD1 (BioGRID) [PMID 31753913]; BRPF3 (BioGRID) [PMID 31753913]; CBX3 (BioGRID) [PMID 34079125]; CBX6 (BioGRID) [PMID 33961781]; CCHCR1 (IntAct/BioGRID) [PMID 32296183]; CDR2L (IntAct/BioGRID) [PMID 32296183]; CIC (BioGRID) [PMID 29844126]; CLSTN1 (BioGRID) [PMID 33961781]; COIL (BioGRID) [PMID 34079125]; CUL3 (BioGRID) [PMID 35563538]; DDRGK1 (BioGRID) [PMID 32807901]; DDX21 (BioGRID) [PMID 33961781]; DDX23 (BioGRID) [PMID 34079125]; DGKZ (BioGRID) [PMID 33961781]; DOT1L (BioGRID) [PMID 35850772]; EIF4A3 (BioGRID) [PMID 29395067]; FBL (BioGRID) [PMID 26186194]; FGF13 (BioGRID) [PMID 33961781]; FGF17 (BioGRID) [PMID 33961781]; FGFBP1 (BioGRID) [PMID 33961781].
ZNF629 interacts with GAS8 (IntAct/BioGRID) [PMID 32296183]; GLDC (BioGRID) [PMID 34244482]; GOLGA6L9 (IntAct/BioGRID) [PMID 32296183]; GTF3C3 (IntAct/BioGRID) [PMID 28514442, 33961781]; H2BC10 (IntAct/BioGRID) [PMID 25281560]; H2BC4 (IntAct/BioGRID) [PMID 25281560]; H2BC6 (IntAct/BioGRID) [PMID 25281560]; H2BC7 (IntAct/BioGRID) [PMID 25281560]; H2BC8 (IntAct/BioGRID) [PMID 25281560]; H4C1 (BioGRID) [PMID 30804502]; H4C11 (BioGRID) [PMID 30804502]; H4C12 (BioGRID) [PMID 30804502]; H4C13 (BioGRID) [PMID 30804502]; H4C14 (BioGRID) [PMID 30804502]; H4C15 (BioGRID) [PMID 30804502]; H4C16 (BioGRID) [PMID 30804502]; H4C2 (BioGRID) [PMID 30804502]; H4C3 (BioGRID) [PMID 30804502]; H4C4 (BioGRID) [PMID 30804502]; H4C5 (BioGRID) [PMID 30804502]; H4C6 (BioGRID) [PMID 30804502]; H4C8 (BioGRID) [PMID 30804502]; H4C9 (BioGRID) [PMID 30804502]; HNF4A (IntAct/BioGRID) [PMID 35140242]; HNF4G (IntAct/BioGRID) [PMID 32296183].
ZNF629 interacts with HOMEZ (BioGRID) [PMID 32296183]; ILF3 (BioGRID) [PMID 33961781]; IPO7 (BioGRID) [PMID 35271311]; IPO8 (IntAct/BioGRID) [PMID 26496610, 35271311]; ISY1 (IntAct/BioGRID) [PMID 32296183]; JRK (IntAct/BioGRID) [PMID 32296183]; KDF1 (BioGRID) [PMID 32239614]; LDOC1 (IntAct/BioGRID) [PMID 32296183]; LIN28A (BioGRID) [PMID 33961781]; MAGEB2 (BioGRID) [PMID 33961781]; MEN1 (BioGRID) [PMID 35850772]; MYCN (BioGRID) [PMID 35013218]; NEIL1 (BioGRID) [PMID 33961781]; NOTCH2 (BioGRID) [PMID 33961781]; NTRK1 (BioGRID) [PMID 25921289]; NUP50 (BioGRID) [PMID 34079125]; PGRMC1 (BioGRID) [PMID 35271311]; PLEKHA4 (BioGRID) [PMID 31091453]; PPP1CC (IntAct/BioGRID) [PMID 32296183]; PPP1R15A (IntAct) [PMID 29109149]; PRR3 (BioGRID) [PMID 33961781]; RC3H2 (BioGRID) [PMID 30209976]; RGS3 (BioGRID) [PMID 33961781]; RNF4 (BioGRID) [PMID 29180619]; RPL13 (BioGRID) [PMID 33961781].
ZNF629 interacts with RPL13A (BioGRID) [PMID 33961781]; RPL14 (BioGRID) [PMID 26186194]; RPL17 (BioGRID) [PMID 33961781]; RPL19 (BioGRID) [PMID 33961781]; RPL23AP32 (BioGRID) [PMID 33961781]; RPL28 (BioGRID) [PMID 33961781]; RPL3 (BioGRID) [PMID 33961781]; RPL36 (BioGRID) [PMID 33961781]; RPL4 (BioGRID) [PMID 33961781]; RPLP0 (BioGRID) [PMID 33961781]; RPS10 (BioGRID) [PMID 33961781]; RPS16 (BioGRID) [PMID 33961781]; RPS19 (BioGRID) [PMID 33961781]; RPS3 (BioGRID) [PMID 33961781]; RPS6 (BioGRID) [PMID 33961781]; RPSA (BioGRID) [PMID 26186194]; RSBN1 (IntAct/BioGRID) [PMID 28514442, 33961781]; RSPH14 (IntAct/BioGRID) [PMID 32296183]; SERBP1 (BioGRID) [PMID 28695742]; SFN (IntAct/BioGRID) [PMID 36931259]; SMARCD1 (IntAct/BioGRID) [PMID 32296183]; SNRNP70 (BioGRID) [PMID 29802200]; SPG21 (IntAct/BioGRID) [PMID 32296183]; SRSF4 (BioGRID) [PMID 33961781]; SRSF5 (BioGRID) [PMID 33961781].
ZNF629 interacts with SRSF6 (BioGRID) [PMID 33961781]; STAU1 (BioGRID) [PMID 36232890]; SURF6 (BioGRID) [PMID 33961781]; TCP11X2 (BioGRID) [PMID 32296183]; TEPSIN (IntAct/BioGRID) [PMID 32296183]; TIMM50 (IntAct/BioGRID) [PMID 28514442, 33961781]; TRIM41 (IntAct/BioGRID) [PMID 32296183]; TRIM66 (BioGRID) [PMID 31753913]; VIRMA (BioGRID) [PMID 29507755]; WDR46 (BioGRID) [PMID 28514442, 33961781]; YBX2 (BioGRID) [PMID 33961781]; YJU2B (IntAct/BioGRID) [PMID 32296183]; YWHAB (IntAct/BioGRID) [PMID 36931259]; YWHAE (IntAct/BioGRID) [PMID 36931259]; YWHAG (IntAct/BioGRID) [PMID 36931259]; YWHAH (IntAct/BioGRID) [PMID 36931259]; YWHAQ (IntAct/BioGRID) [PMID 36931259]; YWHAZ (IntAct/BioGRID) [PMID 36931259]; ZBTB47 (BioGRID) [PMID 33961781]; ZKSCAN8 (BioGRID) [PMID 33961781]; ZMYM2 (BioGRID) [PMID 32891193]; ZNF169 (IntAct/BioGRID) [PMID 28514442, 33961781]; ZNF324B (IntAct/BioGRID) [PMID 28514442, 33961781]; ZNF330 (BioGRID) [PMID 34079125]; ZNF346 (BioGRID) [PMID 33961781].
ZNF629 interacts with ZNF438 (IntAct/BioGRID) [PMID 32296183]; ZNF467 (BioGRID) [PMID 33961781]; ZNF48 (BioGRID) [PMID 33961781]; ZNF668 (BioGRID) [PMID 33961781]; ZNF773 (BioGRID) [PMID 33961781]; ZNF835 (IntAct/BioGRID) [PMID 32296183]; ZRANB1 (IntAct/BioGRID) [PMID 32296183, 35944360].